Organism: Homo sapiens
Source: Enrichr library Rummagene transcription factors
Set type: gene sets mined from supplementary tables of open-access papers
Resource: https://rummagene.com/

Genes (23):
TNFRSF10A PTCHD4 ANGPTL4 TNFRSF10C TNFRSF10D UST SOX11 RBPJL ENC1 CDKN1A SERPINE1 ZMAT3 SFRP5 TNFRSF10B SLC38A5 PNLIPRP2 SPATA18 PHLDA3 VGLL3 INPP5D EGF GDF15 GATM

Gene list: PMC9213768-mmc2.xlsx-Aging-Bleo Common genes-CREB3L1 CREB3L1
Study: PMC9213768
